MRPL47 (Homo sapiens): relations recorded in curated interaction databases

MRPL47 interacts with ABT1 (BioGRID) [PMID 33961781]; ACAD9 (BioGRID) [PMID 32877691]; ACTA2 (BioGRID) [PMID 22939629]; APOBEC3D (BioGRID) [PMID 33961781]; ATAD3A (IntAct) [PMID 22453275]; ATAD3B (IntAct) [PMID 22453275]; AUH (BioGRID) [PMID 32877691]; AURKAIP1 (IntAct/BioGRID) [PMID 29568061, 32737313]; BET1 (IntAct/BioGRID) [PMID 29568061]; BRD4 (BioGRID) [PMID 30554943]; BTRC (BioGRID) [PMID 25900982]; C1QBP (BioGRID) [PMID 32877691]; CCDC90B (BioGRID) [PMID 32877691]; CDC14B (BioGRID) [PMID 27432908]; CGAS (BioGRID) [PMID 30471916]; CHCHD1 (IntAct/BioGRID) [PMID 32737313, 32877691]; CIT (BioGRID) [PMID 31586073]; CLPP (BioGRID) [PMID 31056398, 32628020]; CLPTM1L (BioGRID) [PMID 22939629]; CS (BioGRID) [PMID 32877691]; CUL3 (BioGRID) [PMID 35563538]; CYLD (BioGRID) [PMID 27591049]; DAP3 (IntAct) [PMID 32737313]; DNAJC15 (BioGRID) [PMID 33957083]; DOCK3 (IntAct/BioGRID) [PMID 32203420].
MRPL47 interacts with DYRK2 (IntAct) [PMID 32707033]; E2F1 (IntAct) [PMID 34591642]; EFTUD2 (BioGRID) [PMID 28515276]; EPHA1 (IntAct/BioGRID) [PMID 35384245]; ERCC6 (BioGRID) [PMID 31722399]; ESR1 (IntAct/BioGRID) [PMID 31527615]; EXD2 (BioGRID) [PMID 32877691]; FAHD1 (BioGRID) [PMID 33961781]; FAM120A (BioGRID) [PMID 33961781]; FASTKD3 (BioGRID) [PMID 32877691]; FASTKD5 (BioGRID) [PMID 32877691]; FBL (IntAct/BioGRID) [PMID 29568061]; FGFR3 (IntAct/BioGRID) [PMID 35384245]; GADD45GIP1 (IntAct/BioGRID) [PMID 25278503, 26186194, 28514442, 28892042, 32737313, 33961781]; GATD3 (BioGRID) [PMID 32877691]; GFM1 (IntAct/BioGRID) [PMID 32737313, 32877691]; GFM2 (BioGRID) [PMID 32877691]; GRAMD1A (BioGRID) [PMID 26186194]; GRSF1 (BioGRID) [PMID 23473034, 29395067, 32877691]; H1-7 (BioGRID) [PMID 33961781]; H2AC11 (BioGRID) [PMID 33961781]; H2AC13 (BioGRID) [PMID 33961781]; H2AC15 (BioGRID) [PMID 33961781]; H2AC16 (BioGRID) [PMID 33961781]; H2AC17 (BioGRID) [PMID 33961781].
MRPL47 interacts with HINT2 (BioGRID) [PMID 32877691]; HNRNPA1 (BioGRID) [PMID 26186194]; HNRNPU (BioGRID) [PMID 33961781]; HSCB (BioGRID) [PMID 33957083]; HSPD1 (IntAct/BioGRID) [PMID 29568061, 30021884]; HSPH1 (BioGRID) [PMID 35271311]; HTRA2 (IntAct/BioGRID) [PMID 31617661]; IMMP2L (IntAct/BioGRID) [PMID 31617661]; KIF14 (BioGRID) [PMID 31586073]; KLF12 (IntAct/BioGRID) [PMID 35140242]; KLF15 (IntAct/BioGRID) [PMID 35140242]; LAMTOR3 (BioGRID) [PMID 22939629]; LARP7 (BioGRID) [PMID 26725010, 29845934]; LIN28A (IntAct/BioGRID) [PMID 33961781, 34816099]; LRPPRC (BioGRID) [PMID 32877691]; LRRK2 (IntAct) [PMID 31046837]; MAFB (BioGRID) [PMID 31822558]; MALSU1 (IntAct/BioGRID) [PMID 26186194, 28514442, 28892042, 33961781]; MAST1 (IntAct/BioGRID) [PMID 32707033]; MCUB (BioGRID) [PMID 32877691]; MCUR1 (BioGRID) [PMID 32877691]; MDH2 (BioGRID) [PMID 32877691]; MEN1 (BioGRID) [PMID 35850772]; METTL15 (BioGRID) [PMID 32877691]; METTL17 (BioGRID) [PMID 32877691].
MRPL47 interacts with MGST3 (IntAct) [PMID 29568061]; MIEF1 (IntAct) [PMID 28892042]; MRM1 (BioGRID) [PMID 29568061]; MRM3 (IntAct/BioGRID) [PMID 26186194, 28514442, 33961781]; MRPL1 (IntAct/BioGRID) [PMID 26186194, 28514442, 33961781]; MRPL10 (IntAct/BioGRID) [PMID 25278503, 26186194, 28514442, 28892042, 32737313, 33961781]; MRPL11 (IntAct/BioGRID) [PMID 25278503, 26186194, 28514442, 28892042, 32737313, 32877691 and 1 more]; MRPL12 (IntAct/BioGRID) [PMID 26186194, 28514442, 32737313, 33961781]; MRPL13 (IntAct/BioGRID) [PMID 25278503, 26186194, 26344197, 28514442, 28892042, 32737313 and 1 more]; MRPL14 (IntAct/BioGRID) [PMID 25278503, 26186194, 28514442, 28892042, 32737313]; MRPL15 (IntAct/BioGRID) [PMID 25278503, 26186194, 28514442, 28892042, 32737313, 33961781]; MRPL16 (IntAct/BioGRID) [PMID 25278503, 26186194, 28514442, 28892042, 32737313, 33961781]; MRPL17 (IntAct/BioGRID) [PMID 25278503, 26186194, 26344197, 28514442, 28892042, 32737313 and 1 more]; MRPL18 (IntAct/BioGRID) [PMID 25278503, 26186194, 26344197, 28514442, 28892042, 33961781]; MRPL19 (IntAct/BioGRID) [PMID 25278503, 26186194, 26344197, 28514442, 28892042, 32737313 and 1 more]; MRPL2 (IntAct/BioGRID) [PMID 25278503, 26186194, 26344197, 28514442, 28892042, 32737313 and 1 more]; MRPL20 (IntAct/BioGRID) [PMID 25278503, 26186194, 28514442, 28892042, 32737313, 33961781]; MRPL21 (IntAct/BioGRID) [PMID 25278503, 26186194, 28514442, 28892042, 32737313, 33961781]; MRPL22 (IntAct/BioGRID) [PMID 25278503, 26186194, 28514442, 28892042, 33961781]; MRPL23 (IntAct/BioGRID) [PMID 24981860, 25278503, 26186194, 28514442, 28892042, 32737313 and 1 more]; MRPL24 (IntAct/BioGRID) [PMID 24981860, 25278503, 26186194, 26344197, 28514442, 28892042 and 2 more]; MRPL27 (IntAct/BioGRID) [PMID 25278503, 26186194, 28514442, 28892042, 32737313, 33961781]; MRPL28 (IntAct/BioGRID) [PMID 24981860, 25278503, 26186194, 28514442, 28892042, 32737313 and 1 more]; MRPL3 (IntAct/BioGRID) [PMID 25278503, 26186194, 28514442, 28892042, 32737313, 33961781]; MRPL30 (IntAct/BioGRID) [PMID 25278503, 26186194, 28514442, 28892042, 32737313, 33961781].
MRPL47 interacts with MRPL32 (IntAct/BioGRID) [PMID 25278503, 26186194, 28514442, 28892042, 32737313, 33961781]; MRPL33 (IntAct/BioGRID) [PMID 25278503, 26186194, 28514442, 28892042, 32737313, 33961781]; MRPL34 (IntAct/BioGRID) [PMID 25278503, 26186194, 28514442, 28892042, 32737313, 33961781]; MRPL35 (IntAct/BioGRID) [PMID 25278503, 26186194, 28514442, 28892042, 32737313, 33961781]; MRPL36 (IntAct) [PMID 25278503, 28892042, 32737313]; MRPL37 (IntAct/BioGRID) [PMID 25278503, 26186194, 26344197, 28514442, 28892042, 32737313 and 1 more]; MRPL38 (IntAct/BioGRID) [PMID 25278503, 26186194, 26344197, 28514442, 28892042, 32737313 and 1 more]; MRPL39 (IntAct/BioGRID) [PMID 25278503, 26186194, 28514442, 28892042, 32737313, 33961781]; MRPL4 (IntAct/BioGRID) [PMID 25278503, 26186194, 28514442, 28892042, 32737313, 33961781]; MRPL40 (IntAct/BioGRID) [PMID 25278503, 26186194, 28514442, 28892042, 32737313, 33961781]; MRPL41 (IntAct/BioGRID) [PMID 24981860, 25278503, 26186194, 28514442, 28892042, 32737313 and 1 more]; MRPL42 (IntAct/BioGRID) [PMID 25278503, 26186194, 28514442, 28892042, 32737313, 33961781]; MRPL43 (IntAct/BioGRID) [PMID 22939629, 25278503, 26186194, 28514442, 28892042, 32737313 and 1 more]; MRPL44 (IntAct/BioGRID) [PMID 22939629, 25278503, 26186194, 28514442, 28892042, 32737313 and 1 more]; MRPL45 (IntAct/BioGRID) [PMID 22939629, 25278503, 26186194, 28514442, 28892042, 32737313 and 1 more]; MRPL46 (IntAct/BioGRID) [PMID 25278503, 26186194, 28514442, 28892042, 32737313, 33961781]; MRPL48 (IntAct/BioGRID) [PMID 25278503, 26186194, 28514442, 28892042, 32737313, 33961781]; MRPL49 (IntAct/BioGRID) [PMID 25278503, 26186194, 28514442, 28892042, 32737313, 33961781]; MRPL50 (IntAct/BioGRID) [PMID 22939629, 25278503, 26186194, 26496610, 28514442, 28892042 and 2 more]; MRPL51 (IntAct/BioGRID) [PMID 25278503, 26186194, 28514442, 28892042, 32737313, 33961781]; MRPL52 (IntAct/BioGRID) [PMID 25278503, 28892042, 33961781]; MRPL53 (IntAct/BioGRID) [PMID 25278503, 28892042, 32737313, 33961781]; MRPL54 (IntAct) [PMID 28892042, 32737313]; MRPL55 (IntAct/BioGRID) [PMID 26186194, 28514442, 28892042, 32737313, 33961781]; MRPL57 (IntAct/BioGRID) [PMID 25278503, 26186194, 28514442, 28892042, 32737313, 33961781].
MRPL47 interacts with MRPL58 (IntAct/BioGRID) [PMID 20186120, 25278503, 26186194, 26344197, 28514442, 28892042 and 3 more]; MRPL9 (IntAct/BioGRID) [PMID 25278503, 26186194, 26344197, 26496610, 28514442, 28892042 and 2 more]; MRPS10 (IntAct) [PMID 32737313]; MRPS11 (IntAct) [PMID 32737313]; MRPS12 (IntAct/BioGRID) [PMID 32737313, 32877691]; MRPS14 (IntAct) [PMID 32737313]; MRPS15 (IntAct) [PMID 32737313]; MRPS16 (IntAct) [PMID 32737313]; MRPS17 (IntAct) [PMID 32737313]; MRPS18A (IntAct/BioGRID) [PMID 25278503, 26186194, 28514442, 28892042, 32737313, 33961781]; MRPS18B (IntAct) [PMID 32737313]; MRPS18C (IntAct) [PMID 32737313]; MRPS2 (IntAct) [PMID 32737313]; MRPS21 (IntAct) [PMID 32737313]; MRPS22 (IntAct) [PMID 32737313]; MRPS23 (IntAct) [PMID 32737313]; MRPS24 (IntAct) [PMID 32737313]; MRPS25 (IntAct) [PMID 32737313]; MRPS26 (IntAct/BioGRID) [PMID 32737313, 32877691]; MRPS27 (IntAct) [PMID 32737313]; MRPS28 (IntAct) [PMID 32737313]; MRPS30 (IntAct/BioGRID) [PMID 25278503, 26186194, 28514442, 28892042, 32737313, 33961781]; MRPS31 (IntAct) [PMID 32737313]; MRPS33 (IntAct) [PMID 32737313]; MRPS34 (IntAct) [PMID 32737313].
MRPL47 interacts with MRPS35 (IntAct) [PMID 32737313]; MRPS5 (IntAct) [PMID 32737313]; MRPS6 (IntAct) [PMID 32737313]; MRPS7 (IntAct) [PMID 32737313]; MRPS9 (IntAct) [PMID 32737313]; MRRF (BioGRID) [PMID 32877691]; MTERF3 (BioGRID) [PMID 32877691]; MTG2 (BioGRID) [PMID 32877691]; MTIF2 (BioGRID) [PMID 32877691]; MTIF3 (BioGRID) [PMID 32877691]; MTNAP1 (BioGRID) [PMID 32877691]; MTRES1 (BioGRID) [PMID 32877691]; MTRF1 (BioGRID) [PMID 32877691]; MTRF1L (BioGRID) [PMID 32877691]; MTRFR (BioGRID) [PMID 32877691]; MYC (BioGRID) [PMID 35013218]; MYCN (BioGRID) [PMID 35013218]; NDUFAB1 (IntAct) [PMID 28892042]; NEIL1 (BioGRID) [PMID 33961781]; NFX1 (BioGRID) [PMID 31059266]; NGRN (BioGRID) [PMID 32877691]; NIFK (BioGRID) [PMID 26186194]; NPM1 (BioGRID) [PMID 35271311]; NPM3 (BioGRID) [PMID 35271311]; PDGFB (IntAct/BioGRID) [PMID 28514442, 33961781].
MRPL47 interacts with PDIA3 (IntAct/BioGRID) [PMID 30021884]; PDK1 (IntAct/BioGRID) [PMID 29568061]; PLEKHA4 (BioGRID) [PMID 31091453]; PMPCA (BioGRID) [PMID 32877691]; PMPCB (BioGRID) [PMID 32877691]; POU5F1 (BioGRID) [PMID 26687479]; PRKCI (IntAct/BioGRID) [PMID 31980649]; PRKN (BioGRID) [PMID 35256949]; PRR3 (BioGRID) [PMID 33961781]; PTCD3 (IntAct) [PMID 32737313]; PTPN12 (IntAct/BioGRID) [PMID 31980649]; PYHIN1 (BioGRID) [PMID 28077445]; RACK1 (BioGRID) [PMID 35271311]; RARA (BioGRID) [PMID 35271311]; RBMS2 (BioGRID) [PMID 33961781]; RC3H2 (BioGRID) [PMID 30209976]; RHOG (BioGRID) [PMID 31871319]; RIOX1 (IntAct/BioGRID) [PMID 24981860]; RPL10 (BioGRID) [PMID 33961781]; RPL13 (IntAct/BioGRID) [PMID 26186194, 28514442, 33961781]; RPL13A (BioGRID) [PMID 33961781]; RPL17 (BioGRID) [PMID 33961781]; RPL18 (IntAct/BioGRID) [PMID 28514442]; RPL19 (BioGRID) [PMID 33961781]; RPL26 (BioGRID) [PMID 33961781].
MRPL47 interacts with RPL26L1 (IntAct/BioGRID) [PMID 26186194, 28514442, 33961781]; RPL27A (BioGRID) [PMID 33961781]; RPL35 (BioGRID) [PMID 33961781]; RPL37 (BioGRID) [PMID 33961781]; RPL6 (BioGRID) [PMID 26186194, 33961781]; RPS6 (IntAct/BioGRID) [PMID 29568061]; RPS8 (IntAct/BioGRID) [PMID 26186194, 28514442, 33961781]; RPUSD3 (BioGRID) [PMID 32877691]; RPUSD4 (BioGRID) [PMID 32877691]; SLIRP (BioGRID) [PMID 32877691]; SMYD3 (IntAct/BioGRID) [PMID 24981860]; SNRNP70 (BioGRID) [PMID 29802200]; SRSF3 (BioGRID) [PMID 33961781]; SRSF4 (BioGRID) [PMID 33961781]; SRSF5 (BioGRID) [PMID 33961781]; SRSF6 (BioGRID) [PMID 33961781]; SSBP1 (BioGRID) [PMID 32877691]; TACO1 (BioGRID) [PMID 32877691]; TBRG4 (BioGRID) [PMID 32877691]; TEFM (BioGRID) [PMID 32877691]; TFAM (BioGRID) [PMID 32877691]; TRIM67 (BioGRID) [PMID 36215168]; TRMT61B (IntAct/BioGRID) [PMID 29568061]; TRUB2 (BioGRID) [PMID 32877691]; TSFM (BioGRID) [PMID 32877691].
MRPL47 interacts with TSR1 (BioGRID) [PMID 22939629]; TUFM (BioGRID) [PMID 32877691]; VWA8 (BioGRID) [PMID 32877691]; XRN2 (BioGRID) [PMID 29395067]; YBX1 (BioGRID) [PMID 33961781]; YBX2 (BioGRID) [PMID 33961781]; ZBTB47 (BioGRID) [PMID 33961781]; ZNF324B (IntAct/BioGRID) [PMID 28514442, 33961781]; ZNF331 (IntAct/BioGRID) [PMID 28514442]; ZNF485 (BioGRID) [PMID 33961781]; ZRANB1 (BioGRID) [PMID 35944360]; ZWINT (BioGRID) [PMID 24981860].
MRPL47 is in a complex with DAP3 (CORUM) [PMID 14681386]; GADD45GIP1 (IntAct) [PMID 14681455, 25838379, 26789594, 27023846]; KGD4 (CORUM) [PMID 14681386]; LACTB (CORUM) [PMID 14681386]; MRPL1 (IntAct/CORUM) [PMID 14681386, 14681455, 25838379, 26789594, 27023846]; MRPL10 (IntAct/CORUM) [PMID 14681386, 14681455, 25838379, 26789594, 27023846]; MRPL11 (IntAct/CORUM) [PMID 14681386, 14681455, 25838379, 26789594, 27023846]; MRPL12 (IntAct/CORUM) [PMID 14681386, 14681455, 25838379, 26789594, 27023846]; MRPL13 (IntAct/CORUM) [PMID 14681386, 14681455, 25838379, 26789594, 27023846]; MRPL14 (IntAct/CORUM) [PMID 14681386, 14681455, 25838379, 26789594, 27023846]; MRPL15 (IntAct/CORUM) [PMID 14681386, 14681455, 25838379, 26789594, 27023846]; MRPL16 (IntAct/CORUM) [PMID 14681386, 14681455, 25838379, 26789594, 27023846]; MRPL17 (IntAct/CORUM) [PMID 14681386, 14681455, 25838379, 26789594, 27023846]; MRPL18 (IntAct/CORUM) [PMID 14681386, 14681455, 25838379, 26789594, 27023846]; MRPL19 (IntAct/CORUM) [PMID 14681386, 14681455, 25838379, 26789594, 27023846]; MRPL2 (IntAct/CORUM) [PMID 14681386, 14681455, 25838379, 26789594, 27023846]; MRPL20 (IntAct/CORUM) [PMID 14681386, 14681455, 25838379, 26789594, 27023846]; MRPL21 (IntAct/CORUM) [PMID 14681386, 14681455, 25838379, 26789594, 27023846]; MRPL22 (IntAct/CORUM) [PMID 14681386, 14681455, 25838379, 26789594, 27023846]; MRPL23 (IntAct/CORUM) [PMID 14681386, 14681455, 25838379, 26789594, 27023846]; MRPL24 (IntAct/CORUM) [PMID 14681386, 14681455, 25838379, 26789594, 27023846]; MRPL27 (IntAct/CORUM) [PMID 14681386, 14681455, 25838379, 26789594, 27023846]; MRPL28 (IntAct/CORUM) [PMID 14681386, 14681455, 25838379, 26789594, 27023846]; MRPL3 (IntAct/CORUM) [PMID 14681386, 14681455, 25838379, 26789594, 27023846]; MRPL30 (IntAct/CORUM) [PMID 14681386, 14681455, 25838379, 26789594, 27023846].
MRPL47 is in a complex with MRPL32 (IntAct/CORUM) [PMID 14681386, 14681455, 25838379, 26789594, 27023846]; MRPL33 (IntAct/CORUM) [PMID 14681386, 14681455, 25838379, 26789594, 27023846]; MRPL34 (IntAct/CORUM) [PMID 14681386, 14681455, 25838379, 26789594, 27023846]; MRPL35 (IntAct/CORUM) [PMID 14681386, 14681455, 25838379, 26789594, 27023846]; MRPL36 (IntAct/CORUM) [PMID 14681386, 14681455, 25838379, 26789594, 27023846]; MRPL37 (IntAct/CORUM) [PMID 14681386, 14681455, 25838379, 26789594, 27023846]; MRPL38 (IntAct/CORUM) [PMID 14681386, 14681455, 25838379, 26789594, 27023846]; MRPL39 (IntAct/CORUM) [PMID 14681386, 14681455, 25838379, 26789594, 27023846]; MRPL4 (IntAct/CORUM) [PMID 14681386, 14681455, 25838379, 26789594, 27023846]; MRPL40 (IntAct/CORUM) [PMID 14681386, 14681455, 25838379, 26789594, 27023846]; MRPL41 (IntAct/CORUM) [PMID 14681386, 14681455, 25838379, 26789594, 27023846]; MRPL42 (IntAct/CORUM) [PMID 14681386, 14681455, 25838379, 26789594, 27023846]; MRPL43 (IntAct/CORUM) [PMID 14681386, 14681455, 25838379, 26789594, 27023846]; MRPL44 (IntAct/CORUM) [PMID 14681386, 14681455, 25838379, 26789594, 27023846]; MRPL45 (IntAct/CORUM) [PMID 14681386, 14681455, 25838379, 26789594, 27023846]; MRPL46 (IntAct/CORUM) [PMID 14681386, 14681455, 25838379, 26789594, 27023846]; MRPL48 (IntAct/CORUM) [PMID 14681386, 14681455, 25838379, 26789594, 27023846]; MRPL49 (IntAct/CORUM) [PMID 14681386, 14681455, 25838379, 26789594, 27023846]; MRPL50 (IntAct/CORUM) [PMID 14681386, 14681455, 25838379, 26789594, 27023846]; MRPL51 (IntAct/CORUM) [PMID 14681386, 14681455, 25838379, 26789594, 27023846]; MRPL52 (IntAct/CORUM) [PMID 14681386, 14681455, 25838379, 26789594, 27023846]; MRPL53 (IntAct/CORUM) [PMID 14681386, 14681455, 25838379, 26789594, 27023846]; MRPL54 (IntAct/CORUM) [PMID 14681386, 14681455, 25838379, 26789594, 27023846]; MRPL55 (IntAct/CORUM) [PMID 14681386, 14681455, 25838379, 26789594, 27023846]; MRPL57 (IntAct) [PMID 14681455, 25838379, 26789594, 27023846].
MRPL47 is in a complex with MRPL58 (IntAct) [PMID 14681455, 25838379, 26789594, 27023846]; MRPL9 (IntAct/CORUM) [PMID 14681386, 14681455, 25838379, 26789594, 27023846]; MRPS10 (CORUM) [PMID 14681386]; MRPS11 (CORUM) [PMID 14681386]; MRPS12 (CORUM) [PMID 14681386]; MRPS14 (CORUM) [PMID 14681386]; MRPS15 (CORUM) [PMID 14681386]; MRPS16 (CORUM) [PMID 14681386]; MRPS17 (CORUM) [PMID 14681386]; MRPS18A (IntAct/CORUM) [PMID 14681386, 14681455, 25838379, 26789594, 27023846]; MRPS18B (CORUM) [PMID 14681386]; MRPS18C (CORUM) [PMID 14681386]; MRPS2 (CORUM) [PMID 14681386]; MRPS21 (CORUM) [PMID 14681386]; MRPS22 (CORUM) [PMID 14681386]; MRPS23 (CORUM) [PMID 14681386]; MRPS24 (CORUM) [PMID 14681386]; MRPS25 (CORUM) [PMID 14681386]; MRPS26 (CORUM) [PMID 14681386]; MRPS27 (CORUM) [PMID 14681386]; MRPS28 (CORUM) [PMID 14681386]; MRPS30 (IntAct/CORUM) [PMID 14681386, 14681455, 25838379, 26789594, 27023846]; MRPS31 (CORUM) [PMID 14681386]; MRPS33 (CORUM) [PMID 14681386]; MRPS34 (CORUM) [PMID 14681386].
MRPL47 is in a complex with MRPS35 (CORUM) [PMID 14681386]; MRPS5 (CORUM) [PMID 14681386]; MRPS6 (CORUM) [PMID 14681386]; MRPS7 (CORUM) [PMID 14681386]; MRPS9 (CORUM) [PMID 14681386].